OE21
Homo sapiens, Enrichr library DepMap WG CRISPR Screens Broad CellLines 2019

Set type: genes whose CRISPR knockout reduces the fitness of a cancer cell line
Resource: https://depmap.org/

Genes (444):
AAAS, ACLY, ACTG1, ACTR3, ADAM11, ADAR, ADAT3, ADNP, ALDOC, ALG8, ALKBH4, ANKRD11, ANKRD17, ANKS6, ANP32B, API5, APLNR, AQP2, ARF1, ARF6, ARHGAP21, ARHGAP9, ARHGEF7, ARID2, ARMC10,
ARMC5, ARPC2, ARSB, ASH2L, ATG2A, ATG9A, ATP5F1A, ATP5MG, ATP5PB, ATP5PF, ATP6V0E1, ATXN7L3, AVEN, BAMBI, BBS1, BCAN, BECN1, BEND3, BIRC2, BIRC6, BORCS7, BRAT1, BRD1, BRD2, BRIP1,
BRMS1, BTBD17, C3orf38, CABP4, CAMSAP2, CAND1, CAPRIN1, CARM1, CARS2, CASC3, CASTOR3P, CCDC137, CCP110, CD1D, CD2BP2, CDC42EP2, CDC50A, CDCA3, CDK12, CDV3, CEP135, CEP152, CEP55, CEP68, CEP97,
CFAP97D1, CHCHD3, CHD8, CKS1B, CKS2, CLPB, CMIP, CNEP1R1, CNOT10, CNOT11, CNP, COA3, COA5, COG7, COIL, COP1, COQ5, COQ7, COX10, COX11, COX18, COX19, COX4I1, CSDE1, CTDNEP1,
CTDSPL2, CTSF, CTTN, CTU1, CWC25, CYP27B1, DARS2, DAXX, DCPS, DDA1, DDX28, DDX39B, DERL1, DET1, DHFR2, DHX29, DIAPH3, DIDO1, DIRAS3, DLG4, DNAJC13, DNM1, DPF2, DPH1, DPH2,
DPH5, DPPA2, DPPA5, DPY30, E2F3, E2F4, EDF1, EFR3A, EGLN2, EHMT1, EHMT2, ELP4, ENSA, ERBB3, EXT2, FAAP100, FADD, FAM120A2P, FANCC, FANCF, FANCM, FDX1, FDX2, FECH, FERMT1,
FETUB, FIG4, FLII, FOXK1, FOXRED1, FRG1, FUBP1, G3BP1, GATC, GET4, GIGYF2, GLRX3, GOLGA8N, GON4L, GPAT2, GPATCH1, GPATCH8, GPR61, GPX2, GRK2, GTPBP10, GTPBP8, H2AC18, H2BC18, H2BC3,
H3C11, HEXIM1, HMBS, HNRNPF, HRAS, IBA57, ILK, IMPDH1, INO80B, INS, IPO5, IRF2, ITGA3, ITGB1, JPH4, KAT2A, KCNA10, KCNK4, KDSR, KIAA2013, KIF18B, KIF20A, KIF2C, KMT2B, KNTC1,
KRAS, KRTAP5-9, KRTCAP2, KXD1, LAMTOR1, LANCL2, LARP1, LARP4, LCMT1, LCN10, LCN8, LIG3, LIMS1, LIN52, LIN54, LMNA, LRWD1, LST1, LTB4R2, LURAP1, MAD2L1BP, MAFK, MAP1LC3B, MAP3K7, MAPRE1,
MARK2, MBLAC1, MBTD1, MCM10, MDC1, MED24, METTL23, MEX3A, MGA, MIB1, MIDN, MPP3, MRM2, MRPL22, MRPL23, MRPL44, MRPL46, MRPL47, MRPL48, MRPL51, MRPS18C, MRPS2, MRPS28, MT2A, MTCH2,
MTERF4, MTG1, MTRNR2L1, MTSS1, NCOA4, NDUFB3, NDUFB5, NDUFB9, NDUFS1, NDUFS8, NEMF, NFE2L2, NFYA, NIPBL, NME6, NPIPA5, NPM3, NRDC, NSRP1, NSUN4, NUBPL, NUP42, NUPR2, NXT1, OR4N2,
OST4, OVGP1, OXLD1, OXSM, PA2G4, PABIR1, PALB2, PAXIP1, PBRM1, PCDHA4, PCNX3, PDCD6IP, PDCL, PDE12, PDK2, PEX1, PGPEP1, PHKG1, PI4KB, PIK3CA, PIP5K1A, PNISR, PNKD, POLG, POLR1G,
PPME1, PRAMEF5, PRKAR2A, PROCA1, PSAT1, PSME2, PSRC1, PTAR1, PTCD1, PUM1, PXN, QRICH1, RAB10, RAB4A, RAB5C, RAB7A, RAPGEFL1, RASGRP2, RBFA, RBM15, RBM33, RBM4, RBSN, RBX1, REXO2,
RFWD3, RHPN1, RIF1, RNF139, RNF181, RNF31, RPUSD3, RPUSD4, RRAGC, RSAD1, SACK1D, SACK1H, SAMD4B, SAP130, SCNM1, SCYL1, SEPHS1, SH3PXD2A, SIPA1, SLBP, SLC25A28, SLC26A8, SLC2A1, SLC35A1, SLC35B2,
SLC39A10, SLC3A2, SMARCA4, SMARCA5, SMARCC1, SMURF1, SNRPA, SNRPB2, SNX32, SOX2, SP2, SPDYE1, SPTSSA, SQLE, SREK1, STK40, STT3A, STUB1, STX4, SUCO, TADA1, TAF12, TAF5L, TAF6L, TDP2,
TEKT2, TEKT4, TEPSIN, TFAP4, TFB1M, TFG, TGFBRAP1, TIMM17A, TIPRL, TM2D1, TM2D2, TM2D3, TM9SF2, TMCO5A, TMCO6, TMED10, TMEM127, TMEM240, TMEM82, TRAF2, TRIB1, TRIP13, TRIP6, TRMT61A, TUBB4B,
TUBD1, TVP23C, TYMS, TYW1B, UBA6, UBE2G2, UBE2O, UBE2Q1, UCHL5, UGCG, UQCC1, UQCC2, UQCC3, USP18, USP19, VAC14, VOPP1, VPS16, VPS45, VPS4A, VPS52, VPS8, WARS2, WASHC5, WDR83,
WDR88, WRAP53, WRAP73, WWTR1, XPOT, XYLT2, YTHDF2, ZBTB7A, ZC3H13, ZFP36L1, ZNF169, ZNF3, ZNF511, ZNF593, ZNF622, ZNF789, ZSCAN25, ZSWIM8, ZZZ3
